Organism: Mus musculus
Source: miEAA, GO Annotations indirect mature

microRNAs (13):
mmu-miR-1199-5p mmu-miR-7b-5p mmu-miR-876-5p mmu-miR-5135 mmu-miR-3089-5p mmu-miR-324-3p mmu-let-7b-5p mmu-miR-3082-5p mmu-miR-139-5p mmu-miR-665-3p mmu-miR-363-5p mmu-miR-181a-5p mmu-miR-1195

microRNA set: negative regulation of nuclear-transcribed mRNA catabolic process, nonsense-mediated decay (GO:2000623)
